Organism: Rattus norvegicus
Source: Gene Ontology annotations
Aspect: biological process
Evidence codes: ISO sequence orthology

Genes annotated directly (2):
- Gata3 (GATA binding protein 3): acts upstream of or within, ISO
- Trpv6 (transient receptor potential cation channel, subfamily V, member 6): acts upstream of or within, ISO

GO term: parathyroid hormone secretion
The regulated release of parathyroid hormone into the circulatory system.
Identifier: GO:0035898
Synonyms: parathormone secretion; parathyrin secretion; PTH secretion
Parent terms: is a hormone secretion
